# ceramide biosynthetic process

Organism: Sus scrofa
Source: Gene Ontology annotations
Aspect: biological process
Evidence codes: IBA biological aspect of ancestor; IEA electronic annotation

The chemical reactions and pathways resulting in the formation of ceramides, any N-acylated sphingoid.

Genes annotated directly: involved in, IEA; IBA (5):
CERS2, CERS3, CERS5, CERS6, GDF1

Genes annotated directly: involved in, IBA (10):
- DEGS2 (delta 4-desaturase, sphingolipid 2)
- SGMS1 (sphingomyelin synthase 1)
- SGMS2 (sphingomyelin synthase 2)
- SMPD2 (sphingomyelin phosphodiesterase 2)
- SPTLC1 (serine palmitoyltransferase long chain base subunit 1)
- SPTLC2 (serine palmitoyltransferase long chain base subunit 2)
- SPTLC3 (serine palmitoyltransferase long chain base subunit 3)
- SPTSSA (serine palmitoyltransferase small subunit A)
- SPTSSB (serine palmitoyltransferase small subunit B)
- TLCD3B (TLC domain containing 3B)

Genes annotated directly: involved in, IEA (8):
ASAH2 CERS4 ALOXE3 KDSR ASAH1 SMPD5 ALOX12B GBA1

Genes annotated directly: involved in, IBA; IEA (5):
- CYP4F22 (cytochrome P450 family 4 subfamily F member 22)
- DEGS1 (delta 4-desaturase, sphingolipid 1)
- FA2H (fatty acid 2-hydroxylase)
- SAMD8 (sterile alpha motif domain containing 8)
- SMPD1 (sphingomyelin phosphodiesterase 1)

Further genes annotated to more specific terms (16):
B3GALT4, B4GALNT1, B4GALT5, B4GALT6, GAL3ST1, LOC397380, PNPLA1, ST3GAL1, ST3GAL2, ST6GALNAC3, ST6GALNAC4, ST6GALNAC5, ST6GALNAC6, ST8SIA4, ST8SIA6, UGCG

Identifier: GO:0046513
Synonyms: ceramide anabolism; ceramide biosynthesis; ceramide formation; ceramide synthesis
Parent terms: is a ceramide metabolic process; is a sphingolipid biosynthetic process
Child terms with annotated genes: lactosylceramide biosynthetic process (2); ganglioside biosynthetic process (12); glucosylceramide biosynthetic process (2); galactosylceramide biosynthetic process (2); omega-hydroxyceramide biosynthetic process (1)
